BNIP3 (Homo sapiens): relations recorded in MSigDB transcription factor motif sets

BNIP3 has its expression controlled by BACH1; ESRRA; JUN; LEF1; MAFG; MEF2A; MYOG; NFE2; NFE2L1; NFE2L2; NR2F2; REPIN1; UBP1.